Abnormal Head Development MP:0012176
Mus musculus, Enrichr library MGI Mammalian Phenotype Level 4 2024

Set type: genes associated with a phenotype
Resource: http://www.informatics.jax.org/

Genes (11):
Hdac1 Dlx5 Vcl Ssbp3 Pdpk1 Apc Pkn2 Setd2 Pgap1 Nodal Tmod1
